GO term: Wnt signaling pathway, planar cell polarity pathway
Species: Drosophila melanogaster
Database: Gene Ontology annotations
Description: A type of non-canonical Wnt signaling pathway in which Wnt binding to its receptor on the surface of a target cell results in the activation small G proteins such as Rho, Rac, and Cdc42 which, in turn activate effectors, including C-Jun N-terminal kinase (JNK) and Rho kinase (Rok). The signaling ends with change in the transcription of target genes and/or reorganisation of the cytoskeleton.
Identifier: GO:0060071
Synonyms: PCP pathway; planar cell polarity pathway; Wnt receptor signaling pathway, planar cell polarity pathway; Wnt receptor signalling pathway, planar cell polarity pathway; Wnt-activated signaling pathway, planar cell polarity pathway
Parent terms: is a non-canonical Wnt signaling pathway
Aspect: biological process
Evidence codes: IBA biological aspect of ancestor

Genes annotated directly (1):
- Vang (Van Gogh): involved in, IBA
